Disease: hyperinsulinism
Species: Xenopus laevis
Database: Alliance of Genome Resources disease annotations
Description: A syndrome with excessively high INSULIN levels in the BLOOD. It may cause HYPOGLYCEMIA. Etiology of hyperinsulinism varies, including hypersecretion of a beta cell tumor (INSULINOMA); autoantibodies against insulin (INSULIN ANTIBODIES); defective insulin receptor (INSULIN RESISTANCE); or overuse of exogenous insulin or HYPOGLYCEMIC AGENTS.
Identifier: DOID:2018
Synonyms: Compensatory Hyperinsulinemia; Endogenous Hyperinsulinism; Exogenous Hyperinsulinism; Hyperinsulinemia
Parent terms: is a endocrine pancreas disease; is a syndrome; is a glucose metabolism disease
Child terms with annotated genes: Insulin Resistance (2)
Evidence codes: IEA electronic annotation

Associated genes (165):
- acsl1.L: marker via orthology, IEA based on ACSL1 (Hsa)
- acsl1.S: marker via orthology, IEA based on ACSL1 (Hsa)
- adipor1.L: implicated via orthology, IEA based on ADIPOR1 (Hsa)
- adipor1.S: implicated via orthology, IEA based on ADIPOR1 (Hsa)
- adm.L: marker via orthology, IEA based on ADM (Hsa)
- adm.S: marker via orthology, IEA based on ADM (Hsa)
- adora1.L (adenosine A1 receptor L homeolog): implicated via orthology, IEA based on ADORA1 (Hsa)
- adora1.S (adenosine A1 receptor S homeolog): implicated via orthology, IEA based on ADORA1 (Hsa)
- adrb2.L: implicated via orthology, IEA based on ADRB2 (Hsa)
- adrb2.S: implicated via orthology, IEA based on ADRB2 (Hsa)
- agt.L: implicated via orthology, IEA based on AGT (Hsa)
- agt.S: implicated via orthology, IEA based on AGT (Hsa)
- ahsg.L: marker via orthology, IEA based on AHSG (Hsa)
- akt2.L: implicated via orthology, IEA based on AKT2 (Hsa)
- akt2.S: implicated via orthology, IEA based on AKT2 (Hsa)
- apoc1.L: implicated via orthology, IEA based on APOC1 (Hsa)
- ar.L: implicated via orthology, IEA based on AR (Hsa)
- atm.L: implicated via orthology, IEA based on ATM (Hsa)
- atp1a2.L (ATPase, Na+/K+ transporting, alpha 2 polypeptide L homeolog): implicated via orthology, IEA based on ATP1A2 (Hsa)
- atp1a2.S: implicated via orthology, IEA based on ATP1A2 (Hsa)
- bche.L: marker via orthology, IEA based on BCHE (Hsa)
- bche.S: marker via orthology, IEA based on BCHE (Hsa)
- bchel.L: marker via orthology, IEA based on BCHE (Hsa)
- bchel.S: marker via orthology, IEA based on BCHE (Hsa)
- c1r.L: marker via orthology, IEA based on C1R (Hsa)
- capn10.L: implicated via orthology, IEA based on CAPN10 (Hsa)
- cat.2.L: implicated via orthology, IEA based on CAT (Hsa)
- cat.2.S (catalase, gene 2 S homeolog): implicated via orthology, IEA based on CAT (Hsa)
- cat.3.L: implicated via orthology, IEA based on CAT (Hsa)
- cat.3.S: implicated via orthology, IEA based on CAT (Hsa)
- cat.L: implicated via orthology, IEA based on CAT (Hsa)
- cpb2.L: marker via orthology, IEA based on CPB2 (Hsa)
- cpb2.S: marker via orthology, IEA based on CPB2 (Hsa)
- cyp2r1.L: implicated via orthology, IEA based on CYP2R1 (Hsa)
- cyp2r1.S: implicated via orthology, IEA based on CYP2R1 (Hsa)
- ddc.L: marker via orthology, IEA based on DDC (Hsa)
- ddc.S: marker via orthology, IEA based on DDC (Hsa)
- dio2.L: implicated via orthology, IEA based on DIO2 (Hsa)
- dio2.S: implicated via orthology, IEA based on DIO2 (Hsa)
- enpp1.L: implicated via orthology, IEA based on ENPP1 (Hsa)
- f7.S: marker via orthology, IEA based on F7 (Hsa)
- fabp2.L: implicated via orthology, IEA based on FABP2 (Hsa)
- fabp2.S: implicated via orthology, IEA based on FABP2 (Hsa)
- foxc2.L: implicated via orthology, IEA based on FOXC2 (Hsa)
- foxc2.S (forkhead box C2 S homeolog): implicated via orthology, IEA based on FOXC2 (Hsa)
- fto.L: implicated via orthology, IEA based on FTO (Hsa)
- fxn.L: implicated via orthology, IEA based on FXN (Hsa)
- gck.L: implicated via orthology, IEA based on GCK (Hsa)
- gck.S (glucokinase (hexokinase 4) S homeolog): implicated via orthology, IEA based on GCK (Hsa)
- gfpt1.S (glutamine--fructose-6-phosphate transaminase 1 S homeolog): implicated via orthology, IEA based on GFPT1 (Hsa)
- glud1.L: implicated via orthology, IEA based on GLUD1 (Hsa)
- glud1.S: implicated via orthology, IEA based on GLUD1 (Hsa)
- gnb3.L: implicated via orthology, IEA based on GNB3 (Hsa)
- gnb3.S: implicated via orthology, IEA based on GNB3 (Hsa)
- gsta4.S: marker via orthology, IEA based on GSTA4 (Hsa)
- gys1.L: implicated via orthology, IEA based on GYS1 (Hsa)
- gys1.S: implicated via orthology, IEA based on GYS1 (Hsa)
- hadh.L: implicated via orthology, IEA based on HADH (Hsa)
- hmox1.L: marker via orthology, IEA based on HMOX1 (Hsa)
- hmox1.S: marker via orthology, IEA based on HMOX1 (Hsa)
- hnf1a.L: marker via orthology, IEA based on HNF1A (Hsa)
- hnf1a.S: marker via orthology, IEA based on HNF1A (Hsa)
- hnf4a.L: implicated via orthology, IEA based on HNF4A (Hsa)
- hnf4a.S: implicated via orthology, IEA based on HNF4A (Hsa)
- htr2a.L: implicated via orthology, IEA based on HTR2A (Hsa)
- htr2a.S: implicated via orthology, IEA based on HTR2A (Hsa)
- igfbp2.L: implicated via orthology, IEA based on IGFBP2 (Hsa)
- igfbp2.S: implicated via orthology, IEA based on IGFBP2 (Hsa)
- il18.L: marker via orthology, IEA based on IL18 (Hsa)
- il18.S (interleukin 18 gene 1 S homeolog): marker via orthology, IEA based on IL18 (Hsa)
- il6.L: implicated via orthology, IEA based on IL6 (Hsa)
- il6.S: implicated via orthology, IEA based on IL6 (Hsa)
- il6r.L: marker via orthology, IEA based on IL6R (Hsa)
- il6r.S: marker via orthology, IEA based on IL6R (Hsa)
- ins.L: implicated via orthology, IEA based on INS (Hsa)
- ins.S: implicated via orthology, IEA based on INS (Hsa)
- irs1.L: implicated via orthology, IEA based on IRS1 (Hsa)
- irs1.S: implicated via orthology, IEA based on IRS1 (Hsa)
- irs2.L: implicated via orthology, IEA based on IRS2 (Hsa)
- kcnj11.L: implicated via orthology, IEA based on KCNJ11 (Hsa)
- kcnj11.S (potassium inwardly rectifying channel subfamily J member 11 S homeolog): implicated via orthology, IEA based on KCNJ11 (Hsa)
- klf11.L: implicated via orthology, IEA based on KLF11 (Hsa)
- klf11.S: implicated via orthology, IEA based on KLF11 (Hsa)
- lep.L: marker via orthology, IEA based on LEP (Hsa)
- lep.S: marker via orthology, IEA based on LEP (Hsa)
- lepr.L: implicated via orthology, IEA based on LEPR (Hsa)
- lepr.S: implicated via orthology, IEA based on LEPR (Hsa)
- lipc.L: marker via orthology, IEA based on LIPC (Hsa)
- lipc.S: marker via orthology, IEA based on LIPC (Hsa)
- lpin1.L: marker via orthology, IEA based on LPIN1 (Hsa)
- lpin1.S: marker via orthology, IEA based on LPIN1 (Hsa)
- lta.L: implicated via orthology, IEA based on LTA (Hsa)
- lta.S: implicated via orthology, IEA based on LTA (Hsa)
- mif.L: marker via orthology, IEA based on MIF (Hsa)
- mttp.2.S: implicated via orthology, IEA based on MTTP (Hsa)
- mttp.L: implicated via orthology, IEA based on MTTP (Hsa)
- mttp.S: implicated via orthology, IEA based on MTTP (Hsa)
- nampt.L: marker via orthology, IEA based on NAMPT (Hsa)
- nampt.S (nicotinamide phosphoribosyltransferase S homeolog): marker via orthology, IEA based on NAMPT (Hsa)
- nfe2l2.L: marker via orthology, IEA based on NFE2L2 (Hsa)
- nfe2l2.S: marker via orthology, IEA based on NFE2L2 (Hsa)
- nppb.L: marker via orthology, IEA based on NPPB (Hsa)
- nppb.S: marker via orthology, IEA based on NPPB (Hsa)
- parl.L: implicated via orthology, IEA based on PARL (Hsa)
- pik3r1.L: implicated via orthology, IEA based on PIK3R1 (Hsa)
- pik3r1.S (phosphoinositide-3-kinase regulatory subunit 1 S homeolog): implicated via orthology, IEA based on PIK3R1 (Hsa)
- ppargc1a.L: implicated via orthology, IEA based on PPARGC1A (Hsa)
- ppargc1a.S: implicated via orthology, IEA based on PPARGC1A (Hsa)
- ppargc1b.L: marker via orthology, IEA based on PPARGC1B (Hsa)
- ppargc1b.S: marker via orthology, IEA based on PPARGC1B (Hsa)
- ppp1r3a.L: implicated via orthology, IEA based on PPP1R3A (Hsa)
- ppp1r3a.S: implicated via orthology, IEA based on PPP1R3A (Hsa)
- prkaa2.L: implicated via orthology, IEA based on PRKAA2 (Hsa)
- prkaa2.S: implicated via orthology, IEA based on PRKAA2 (Hsa)
- prkcz.L: implicated via orthology, IEA based on PRKCZ (Hsa)
- prkcz.S: implicated via orthology, IEA based on PRKCZ (Hsa)
- prkd1.L: implicated via orthology, IEA based on PRKD1 (Hsa)
- prkd1.S: implicated via orthology, IEA based on PRKD1 (Hsa)
- prl.2.L: marker via orthology, IEA based on PRL (Hsa)
- prl.2.S: marker via orthology, IEA based on PRL (Hsa)
- prl.L: marker via orthology, IEA based on PRL (Hsa)
- prl.S: marker via orthology, IEA based on PRL (Hsa)
- pten.L: marker via orthology, IEA based on PTEN (Hsa)
- pten.S: marker via orthology, IEA based on PTEN (Hsa)
- ptpn1.L: implicated via orthology, IEA based on PTPN1 (Hsa)
- ptpn1.S: implicated via orthology, IEA based on PTPN1 (Hsa)
- ptprf.L: implicated via orthology, IEA based on PTPRF (Hsa)
- ptprf.S (protein tyrosine phosphatase receptor type F S homeolog): implicated via orthology, IEA based on PTPRF (Hsa)
- pyy.L: implicated via orthology, IEA based on PYY (Hsa)
- pyy.S: implicated via orthology, IEA based on PYY (Hsa)
- rb1.S: marker via orthology, IEA based on RB1 (Hsa)
- rbp4.L: marker via orthology, IEA based on RBP4 (Hsa)
- rbp4.S: marker via orthology, IEA based on RBP4 (Hsa)
- rrad.L: implicated via orthology, IEA based on RRAD (Hsa)
- rrad.S: implicated via orthology, IEA based on RRAD (Hsa)
- serpina1.L: marker via orthology, IEA based on SERPINA1 (Hsa)
- serpina1.S (serpin peptidase inhibitor, clade A (alpha-1 antiproteinase, antitrypsin), member 1 S homeolog): marker via orthology, IEA based on SERPINA1 (Hsa)
- serpinf1.L: marker via orthology, IEA based on SERPINF1 (Hsa)
- slc27a4.L: marker via orthology, IEA based on SLC27A4 (Hsa)
- slc27a4.S: marker via orthology, IEA based on SLC27A4 (Hsa)
- slc2a3.L: marker via orthology, IEA based on SLC2A3 (Hsa)
- sod3.L: marker via orthology, IEA based on SOD3 (Hsa)
- sod3.S: marker via orthology, IEA based on SOD3 (Hsa)
- srebf1.L: implicated via orthology, IEA based on SREBF1 (Hsa)
- srebf1.S: implicated via orthology, IEA based on SREBF1 (Hsa)
- tbc1d4.L: implicated via orthology, IEA based on TBC1D4 (Hsa)
- tbc1d4.S: implicated via orthology, IEA based on TBC1D4 (Hsa)
- tcf7l2.L: implicated via orthology, IEA based on TCF7L2 (Hsa)
- tcf7l2.S: implicated via orthology, IEA based on TCF7L2 (Hsa)
- tfap2b.L: implicated via orthology, IEA based on TFAP2B (Hsa)
- tfap2b.S: implicated via orthology, IEA based on TFAP2B (Hsa)
- tnf.L: implicated via orthology, IEA based on TNF (Hsa)
- tnf.S: implicated via orthology, IEA based on TNF (Hsa)
- tnfrsf11b.L: marker via orthology, IEA based on TNFRSF11B (Hsa)
- tnfrsf11b.S: marker via orthology, IEA based on TNFRSF11B (Hsa)
- tnfrsf1a.L: marker via orthology, IEA based on TNFRSF1A (Hsa)
- tnfrsf1a.S: marker via orthology, IEA based on TNFRSF1A (Hsa)
- ucp1.L: implicated via orthology, IEA based on UCP1 (Hsa)
- ucp1.S: implicated via orthology, IEA based on UCP1 (Hsa)
- ucp2.L: implicated via orthology, IEA based on UCP2 (Hsa)
- ucp2.S: implicated via orthology, IEA based on UCP2 (Hsa)
- ucp3.L: implicated via orthology, IEA based on UCP3 (Hsa)
- vcam1.L: marker via orthology, IEA based on VCAM1 (Hsa)
- vcam1.S: marker via orthology, IEA based on VCAM1 (Hsa)
- vwf.L: marker via orthology, IEA based on VWF (Hsa)

Further genes annotated to more specific terms (1):
- cela2a.L (chymotrypsin like elastase 2A L homeolog)
